Organism: Canis lupus familiaris
Source: Gene Ontology annotations
Aspect: molecular function
Evidence codes: IBA biological aspect of ancestor; IEA electronic annotation

Genes annotated directly (1):
- DXO (decapping exoribonuclease): enables, IBA; IEA

GO term: mRNA 5'-diphosphatase activity
Catalysis of the removal of a 5' terminal diphosphate from the 5'-triphosphate end of an mRNA, leaving a 5'-monophosphate end.
Identifier: GO:0034353
Parent terms: is a polynucleotide 5'-phosphatase activity; is a pyrophosphatase activity; is a catalytic activity, acting on RNA
